# androgen receptor signaling pathway

Organism: Homo sapiens
Source: Harmonizome dataset GO Biological Process Annotations
Set type: biological process
Association: gene-biological process associations from curated gene annotations
Measurement: association by literature curation

Any series of molecular signals generated as a consequence of an androgen binding to its receptor. (Gene Ontology, GO_0030521)

Genes (41):
PMEPA1, DAXX, PIAS2, DNAJA1, UBE3A, MED14, MED17, NCOA4, NR1I3, PPARGC1A, KDM3A, NCOA3, NRIP1, CDK7, NCOA1, RNF14, FKBP4, MED4, SCGB2A1, GRIP1, ARID1A, MED24, CTNNB1, AR, MED12,
TGFB1I1, MED16, CCNE1, PLPP1, MED30, PIAS1, MED1, KAT5, RNF4, FHL2, RB1, RAN, THRAP3, BRCA1, NKX3-1, MED13

Link: http://amigo.geneontology.org/amigo/term/GO:0030521
